# oocyte axis specification (GO:0007309)

Organism: Homo sapiens
Source: miEAA, GO Annotations indirect mature

microRNAs (44):
- hsa-miR-10a-5p
- hsa-miR-10b-5p
- hsa-miR-1225-5p
- hsa-miR-125a-3p
- hsa-miR-150-5p
- hsa-miR-185-5p
- hsa-miR-186-3p
- hsa-miR-203a-3p
- hsa-miR-211-3p
- hsa-miR-27a-3p
- hsa-miR-320a-3p
- hsa-miR-339-5p
- hsa-miR-34a-5p
- hsa-miR-3609
- hsa-miR-3672
- hsa-miR-4421
- hsa-miR-4475
- hsa-miR-4768-5p
- hsa-miR-4786-5p
- hsa-miR-4794
- hsa-miR-513a-5p
- hsa-miR-520g-3p
- hsa-miR-520h
- hsa-miR-526b-5p
- hsa-miR-548ah-5p
- hsa-miR-552-3p
- hsa-miR-5681a
- hsa-miR-5699-3p
- hsa-miR-578
- hsa-miR-664a-5p
- hsa-miR-6732-3p
- hsa-miR-6778-3p
- hsa-miR-6817-3p
- hsa-miR-6832-3p
- hsa-miR-6833-3p
- hsa-miR-6834-3p
- hsa-miR-6849-3p
- hsa-miR-6864-3p
- hsa-miR-6873-3p
- hsa-miR-7110-3p
- hsa-miR-761
- hsa-miR-7705
- hsa-miR-7845-5p
- hsa-miR-93-3p
